Organism: Dictyostelium discoideum
Source: Gene Ontology annotations
Aspect: cellular component
Evidence codes: IEA electronic annotation

Genes annotated directly (3):
- DDB_G0292920 (C2 tensin-type domain-containing protein): located in, IEA
- DDB_G0269692 (hypothetical protein): located in, IEA
- DDB_G0279263 (hypothetical protein): located in, IEA

GO term: PML body
A class of nuclear body; they react against SP100 auto-antibodies (PML, promyelocytic leukemia); cells typically contain 10-30 PML bodies per nucleus; alterations in the localization of PML bodies occurs after viral infection.
Identifier: GO:0016605
Synonyms: ND10; PML NB; PML nuclear body
Parent terms: is a nuclear body
